# phosphatidylinositol-3-phosphate binding

Organism: Nakaseomyces glabratus CBS 138
Source: Gene Ontology annotations
Aspect: molecular function
Evidence codes: IEA electronic annotation

Binding to phosphatidylinositol-3-phosphate, a derivative of phosphatidylinositol in which the inositol ring is phosphorylated at the 3' position.

Genes annotated directly (1):
- CAGL0J04488g: enables, IEA

Identifier: GO:0032266
Synonyms: phosphatidylinositol 3-phosphate binding; PtdIns-3-P binding
Parent terms: is a phosphatidylinositol phosphate binding
